Organism: Homo sapiens
Source: miEAA, miRTarBase mature

microRNAs (61):
hsa-miR-5189-5p, hsa-miR-6516-5p, hsa-miR-5001-3p, hsa-miR-4768-3p, hsa-miR-1910-3p, hsa-miR-4284, hsa-miR-16-5p, hsa-miR-6808-5p, hsa-miR-4649-5p, hsa-miR-589-3p, hsa-miR-1827, hsa-miR-15b-5p, hsa-miR-1247-3p, hsa-miR-6511a-5p, hsa-miR-661, hsa-miR-4327, hsa-miR-6884-5p, hsa-miR-665, hsa-miR-3187-5p, hsa-miR-1292-3p, hsa-miR-520d-5p, hsa-miR-4432, hsa-miR-6849-3p, hsa-miR-564, hsa-miR-4722-5p,
hsa-miR-3664-3p, hsa-miR-512-5p, hsa-miR-4649-3p, hsa-miR-4744, hsa-miR-455-3p, hsa-miR-15a-5p, hsa-miR-766-3p, hsa-miR-3929, hsa-miR-4537, hsa-miR-4478, hsa-miR-485-5p, hsa-miR-24-3p, hsa-miR-6729-5p, hsa-miR-940, hsa-miR-4433a-3p, hsa-miR-6512-3p, hsa-miR-524-5p, hsa-miR-4505, hsa-miR-6860, hsa-miR-939-3p, hsa-miR-7160-5p, hsa-miR-4522, hsa-miR-3612, hsa-miR-612, hsa-miR-6720-5p,
hsa-miR-5787, hsa-miR-26b-5p, hsa-miR-4486, hsa-miR-7977, hsa-miR-6893-5p, hsa-miR-4695-5p, hsa-miR-1285-3p, hsa-miR-510-5p, hsa-miR-6499-3p, hsa-miR-195-5p, hsa-miR-650

microRNA set: TBCCD1
